Disease: dyskinesia with orofacial involvement
Species: Homo sapiens
Database: GenCC gene-disease validity submissions
Identifier: MONDO:0031115

Genes (1):
- ADCY5 (adenylate cyclase 5): definitive (semidominant, ClinGen) PMID:12223546 PMID:12665504
